POLR2A liver mm9
Mus musculus, Enrichr library ENCODE TF ChIP-seq 2015

Set type: target genes near binding peaks of a transcription factor in ChIP experiments
Resource: http://genome.ucsc.edu/ENCODE/downloads.html

Genes (1999):
0610005C13Rik, 1110019D14Rik, 1110038B12Rik, 1700003G18Rik, 1700007L15Rik, 1700101I11Rik, 1810008I18Rik, 1810009A15Rik, 1810012K16Rik, 1810021B22Rik, 1810055G02Rik, 1810064F22Rik, 2010320M18Rik, 2310057M21Rik, 2410006H16Rik, 2510002D24Rik, 2510039O18Rik, 2610005L07Rik, 2610035D17Rik, 2900060B14Rik, 2900097C17RIK, 3830408C21Rik, 4632427E13Rik, 4732416N19Rik, 4930429F24Rik,
4930453N24Rik, 4930471M09Rik, 4930473A02Rik, 4933405D12Rik, 4933421O10Rik, 5031439G07Rik, 5430416N02Rik, 5730455P16Rik, 6720483E21Rik, 9230114K14Rik, 9330151L19Rik, 9530068E07Rik, A430005L14Rik, A930015D03Rik, A930018P22Rik, AA543186, Aacs, Aadac, Aadat, Abca1, Abcc3, Abcc6, Abhd15, Abhd17a, Abhd17c,
Abhd2, Abi3bp, Abraxas1, Abt1, Abtb2, Acaa2, Acbd4, Acmsd, Acot1, Acsf2, Acsm1, Acsm5, Acss3, Actb, Actg1, Actn1, Actr1b, Adam10, Adamts1, Adap2, Adarb1, Adat1, Adck5, Adgrf5, Adh5,
Adm, Adnp2, Adrb2, Afg2b, Afg3l2, Afm, Agfg1, Aggf1, Agpat2, Agpat3, Agrn, Agt, Agxt2, Ahcyl1, Ahr, Ahsa1, AI464131, Aifm1, Ak3, Akap8, Akip1, Akr1c12, Akr1c19, Alcam, Aldh1a1,
Aldh1a7, Aldh1l1, Aldh3a2, Aldh6a1, Aldh8a1, Aldob, Alg3, Alkbh1, Ambp, Amd1, Amd2, Amfr, Amotl2, Angptl8, Ankfy1, Ankrd10, Ankrd12, Ankrd37, Aox1, Ap1g1, Ap1s2, Ap3m1, Apbb3, Apc, Apeh,
Aplp2, Apmap, Apob, Apoc1, Apoc3, Apold1, Apom, App, Aqp9, Arcn1, Arf6, Por, Arglu1, Arhgap10, Arhgap29, Arhgap42, Arhgef17, Arhgef18, Arhgef37, Arid5b, Arl6ip4, Armc1, Armc10, Arpc3, Arrdc3,
Ascc2, Asnsd1, Aspdh, Asrgl1, Atad3a, Atf6, Atf7ip, Atg101, Atg12, Atg2b, Atg4b, Atg4d, Atox1, Atp10d, Atp11c, Atp1a1, Atp1b1, Atp1b3, Atp23, Atp2a2, Atp5f1b, Atp5mc3, Atp5me, Atp5mj, Atp5pd,
Atp6v0c, Atp6v0c-ps2, Atp6v1a, Atp6v1e1, Atp6v1h, Atp7a, Atp8b1, Atrnl1, AW549877, Azgp1, Azin1, B330016D10Rik, B4galt5, B4galt7, Bag4, Bahcc1, Baiap2, Bambi, Baz1a, Baz1b, Bbs4, Bbs7, Bbx, BC017158, BC024386,
BC029722, BC031181, Bcar1, Bckdha, Bcl2l11, Bcl2l13, Bcl3, Bcl9, Bclaf3, Bco1, Becn1, Bet1, Bgn, Bhmt2, Bid, Bik, Bin2, Bloc1s3, Bloc1s4, Bltp3a, Bmpr1a, Bms1, Bnip3l, Bola1, Bola3,
Bpnt2, Brap, Brd1, Brix1, Brms1l, Bsdc1, Bst2, Btbd7, Btg1, Bub3, Bud13, C1d, C330013E15Rik, C330018D20Rik, C4bp, C78339, Ca3, Ca8, Cab39, Cadm1, Calcrl, Calm1, Camk1, Capn7, Capns1,
Caprin2, Capza1, Capza2, Carf, Carhsp1, Carnmt1, Casc3, Caskin2, Casp3, Castor1, Castor2, Cavin1, Cbx4, Cbx5, Cby1, Ccdc117, Ccdc137, Ccdc28a, Ccdc28b, Ccdc43, Ccdc86, Ccn1, Ccnd3, Ccni, Ccnl1,
Ccnl2, Cct6a, Cct7, Ccz1, Cd164, Cd9, Cda, Cdan1, Cdc123, Cdc37, Cdc42ep1, Cdc42ep2, Cdh1, Cdip1, Cdk10, Cdk16, Cdk18, Cdk2ap2, Cdk9, Cdkn2aip, Cdo1, Cds2, Ceacam1, Cebpd, Cebpz,
Cenatac, Cenpt, Cep152, Cep63, Cep85l, Cers6, Ces1c, Ces1f, Ces1g, Cfhr2, Cggbp1, Chaserr, Chchd1, Chd2, Chm, Chmp3, Chst13, Chst15, Chsy1, Chuk, Ciao2a, Cib1, Cideb, Cimip3, Cirbp,
Cisd1, Cited2, Cited4, Clasrp, Cldn1, Cldn34c1, Clec4g, Clic4, Clip1, Clk4, Clp1, Cltb, Cmc2, Cmtm4, Cnbd2, Cnn3, Cnnm4, Cnot11, Cnpy2, Cnpy3, Coa3, Coa4, Coa7, Coasy, Cog3,
Cog6, Col1a1, Col1a2, Colec12, Commd2, Commd3, Commd7, Copb1, Cope, Copg1, Cops2, Cops3, Cops5, Copz1, Coq2, Coq3, Coq9, Coro1b, Coro7, Cox11, Cox16, Cox19, Cox6a1, Cox7a2l, Cox7c,
Coxfa4, Cpm, Cpn2, Cps1, Crcp, Creb3l2, Creg1, Creld2, Crim1, Crk, Crlf3, Crot, Crtc2, Cs, Cse1l, Csgalnact2, Csrnp2, Csrp2, Cst3, Ctdspl2, Cth, Ctnna1, Ctnnd1, Ctsl, Cttn,
Cutal, Cwc25, Cxxc5, Cyb5a, Cyb5b, Cyp1a2, Cyp27a1, Cyp2a12, Cyp2c54, Cyp2c67, Cyp2c68, Cyp2c70, Cyp2d9, Cyp2j5, Cyp2r1, Cyp3a11, Cyp3a13, Cyp4b1, Cyp4f15, Cyp7a1, Cyren, Cytip, D17H6S53E, Dact1, Dand5,
Dazap2, Dcaf1, Dcaf5, Dcps, Dctn3, Dcun1d5, Dcxr, Ddi2, Ddit4, Ddt, Ddx10, Ddx23, Ddx3x, Ddx46, Ddx5, Ddx56, Degs1, Denr, Depdc7, Depp1, Deptor, Dera, Derl1, Derl2, Desi1,
Dexi, Dgat2, Dgkq, Dglucy, Dhdds, Dhdh, Dhtkd1, Dhx37, Dhx9, Diaph1, Dio1, Dipk2a, Dmac1, Dnaja2, Dnaja4, Dnajb14, Dnajb6, Dnajb9, Dnajc13, Dnajc16, Dnajc2, Dnajc22, Dnajc25, Dnajc28, Dnttip2,
Dock1, Dock4, Dolk, Dolpp1, Donson, Gpt, Dpm1, Dpy19l1, Dpyd, Dpys, Drg2, Dtd2, Dus1l, Dusp1, Dusp10, Dusp11, Dusp16, Dusp19, Dusp23, Dvl2, Dynlt4, E2f6, Eapp, Ebag9, Ech1,
Eci1, Ecm1, Edc4, Eef1a1, Eefsec, Eeig1, Efhd2, Efnb1, Efr3a, Egr1, Eif2b1, Eif2d, Eif2s1, Eif2s3x, Eif2s3y, Eif3c, Eif3f, Eif3g, Eif3h, Eif3k, Eif4h, Elf1, Elf3, Eloa, Elovl2,
Elovl3, Elp4, Emc6, Emd, Enc1, Endog, Engase, Enox2, Enpp3, Ep400, Epb41l4aos, Epg5, Ephb3, Ephb4, Ephx1, Epn1, Epn2, Epop, Eprs1, Eps15l1, Eps8l2, Eral1, Ercc6, Ercc8, Ern1,
Erp44, Errfi1, Esco1, Esd, Esyt1, Etfb, Etohd2, Ets1, Etv5, Ewsr1, Exosc1, Exosc2, Exosc3, Extl1, F12, F2, F2r, F5, F8a, Faap24, Fabp1, Fabp4, Fabp5, Fads2, Fads3,
Fads6, Fahd1, Fam117a, Fam117b, Fam133b, Fam193a, Fam204a, Fam219a, Fam43a, Fam76b, Fancf, Fancm, Farsb, Fastkd3, Fbh1, Fbl, Fbrsl1, Fbxl6, Fbxl9, Fbxo21, Fbxo28, Fbxo31, Fbxo42, Fbxo46, Fbxo7,
Fbxo8, Fbxw17, Fbxw2, Fcf1, Fcgr2b, Fdx1, Fdx2, Fez2, Fgb, Fgfr1, Fgfrl1, Fgg, Fggy, Firre, Fis1, Fitm2, Fkbp4, Fkbp7, Fkbpl, Fktn, Flt1, Flvcr1, Fmnl2, Fmo1, Fn1,
Fnbp1l, Fndc3a, Fos, Foxa3, Foxred1, Frat2, Frmd6, Frs2, Fryl, Fscn1, Ftcd, Ftl1, Fuom, Furin, Fxr2, Fyco1, Fzd5, Fzd7, G3bp1, G6pc1, Gabarapl2, Gadd45a, Gadd45b, Gadd45gip1, Gak,
Galnt11, Galnt18, Gamt, Ganab, Gapdh, Garem1, Gas1, Gas5, Gatb, Gatd3a, Gbf1, Gca, Gch1, Gchfr, Gcsh, Gdap2, Gde1, Rgs16, Gdf15, Gemin6, Gemin7, Gfod1, Ggct, Ggnbp2, Gjb1, Gjb2,
Gldc, Glg1, Glo1, Glrx3, Glrx5, Gls, Glt1d1, Gltpd2, Glul, Glyctk, Gm12191, Gm12669, Gm14634, Gm15408, Gm19710, Gm38431, Gm4285, Gm4890, Gm4952, Gm5069, Gm5464, Gm7367, Gm8883, Gnai3, Gnb2,
Gnmt, Gnpda2, Gnpnat1, Golim4, Golph3, Gosr1, Gosr2, Gpatch1, Gpatch8, Gpd1, Gphr, Gpr146, Gprasp3, Gprin3, Gpsm2, Gpt2, Gramd1a, Grcc10, Grem2, Grina, Gripap1, Grpel1, Grsf1, Gss, Gstp1,
Gtf2b, Gtf3c1, Gtf3c3, Gtpbp1, Gucd1, Gusb, H1f2, H1f4, H1f5, H2-D1, H2-K2, H2-L, H2-Q10, H2-Q4, H2-Q6, H2-Q8, H2-T10, H2-T22, H2-T23, H2ac13, H2ac15, H2ac18, H2ac20, H2ac21, H2ac7,
H2ax, H2az1, H2bc11, H2bc12, H2bc18, H2bc4, H2bc8, H2bc9, H3c1, H3c10, H3c11, H3c13, H3c2, H3c6, H3f3b, H4c1, H4c11, H4c12, H4c14, H4c2, H4c3, H4c4, H4c6, H4c9, H6pd,
Haao, Hacl1, Hadh, Hadhb, Hamp, Hand2, Harbi1, Hc, Hdac1, Hdhd3, Hdhd5, Heatr3, Heatr6, Heca, Hectd3, Helz, Herpud1, Herpud2, Hes1, Hes6, Hexim2, Hhex, Hibadh, Hic2, Hint2,
Hint3, Hira, Hirip3, Hmbs, Hmgb1, Hmgb3, Hmox1, Hnf1a, Hnf4a, Hnf4aos, Hnrnpa0, Hnrnpc, Hnrnpd, Hnrnph2, Hnrnph3, Hnrnpk, Hnrnpr, Hnrnpu, Cpd, Hpf1, Hpx, Hs3st3b1, Hs3st6, Hs6st1, Hsd17b10,
Hsd17b11, Hsd17b12, Hsf1, Hsp90ab1, Hsp90b1, Hspa1a, Hspa5, Hspa8, Hus1, Hycc1, Hyls1, Id1, Id2, Idh3a, Idh3b, Ido2, Ier2, Ier3, Ier5, Ier5l, Iffo1, Ifitm2, Ifrd1, Ift20, Ift25,
Igfals, Igfbp1, Igfbp3, Igfbp7, Igsf5, Igsf6, Iigp1c, Ikbkb, Il1a, Il1r1, Il4ra, Il6ra, Impdh2, Ing1, Inmt, Insig1, Ints15, Ints6, Ip6k2, Iqcc, Ireb2, Irf2bp1, Irf7, Isoc1, Itih1,
Itih4, Itm2b, Itpk1, Itpr1, Itsn1, Ivd, Jak2, Jpt1, Kansl2, Kansl3, Kat2a, Kat2b, Kat5, Kat7, Kat8, Kbtbd7, Kcnj2, Kcnk5, Kcnq1ot1, Kctd12, Kctd13, Kctd18, Kdelr1, Kdm1a, Kdm2a, Kdm3a,
Kdm6a, Kdr, Keg1, Khdrbs1, Khdrbs3, Khk, Kidins220, Kif1b, Mpp1, Kitl, Kiz, Klb, Klf10, Klf15, Klf2, Klf4, Klf9, Klhdc8a, Klhl11, Klhl12, Klhl36, Klkb1, Kmo, Kng2, Kpna1,
Krt18, Krt8, Kti12, Kynu, Lage3, Laptm5, Larp1b, Larp4b, Lasp1, Lbh, Lcat, Ldhd, Ldlrad3, Ldlrap1, Lemd3, Leng8, Letm2, Lfng, Lgmn, Lgr4, Lifr, Lims2, Lipg, Lipt2, Llgl2,
Lmbrd2, Lonrf3, Lpin1, Lrat, Lratd1, Lrch1, Lrig1, Lrig3, Lrp4, Lrp5, Lrp6, Lrpap1, Lrrc20, Lrrc51, Lrrc8a, Lrrc8c, Lrrk1, Lsm14b, Lsm5, Lss, Lurap1l, Lxn, Lyn, Lypla1, Lypla2,
Lyset, Lzts3, M6pr, Mafb, Mafk, Magi1, Magoh, Malat1, Man1a2, Manbal, Manea, Maob, Map2k3, Map2k4, Map3k2, Map7d1, Mapk1ip1l, Mapk8, MARC2, Marchf6, Marchf7, Marchf8, Marveld1, Marveld2, Masp1,
Mat2a, Mcat, Mcee, Mcmbp, Mcoln1, Mcrip2, Mctp2, Mcu, Mdh2, Mdm4, Mea1, Med15, Med17, Med21, Mef2d, Mefv, Megf9, Meiob, Meis1, Mertk, Metap1, Metrnl, Mettl21a, Mettl22, Mettl27,
Mettl28, Mettl5, Mettl6, Mettl9, Mfap1a, Mfap1b, Mfsd2a, Mib1, Micu1, Mideas, Midn, Mif, Mir21a, Mir484, Mir503hg, Mir5122, Mir5130, Mir5131, Mir5133, Mirlet7i, Mlh3, Mllt11, Mlycd, Mmadhc, Mob2,
Mob3c, Morc4, Mospd1, Mpc1, Mphosph6, Mplkip, Mpv17l, Mrap, Mrc1, Mrm2, Mrm3, Mrnip, Mrpl10, Mrpl12, Mrpl14, Mrpl30, Mrpl32, Mrpl35, Mrpl42, Mrpl49, Mrps12, Mrps14, Mrps18a, Mrps18c, Mrps24,
Mrps26, Mrps30, Mrps6, Mrps7, Mms19, Msh2, Msmo1, Mtdh, Mtf1, Mtif3, Mtr, Mtrex, Mtss1, Mup7, Mxi1, Mycbp2, Mycn, Mydgf, Myh9, Myl12b, Myl6, Mylip, Myo19, Myo5b, Mzt2,
Nab2, Nabp1, Nabp2, Nadsyn1, Nags, Nans, Napa, Napb, Nat8f2, Ndfip1, Ndor1, Drg1, Ndrg1, Ndufa1, Ndufa10, Ndufa3, Ndufa8, Ndufaf1, Ndufb10, Ndufb6, Ndufb8, Ndufb9, Ndufc1, Ndufs2, Ndufs4, Necap1,
Neurl3, Nfatc2ip, Nfib, Nfkbil1, Nfs1, Nfxl1, Ngf, Ngfr, Nherf1, Nherf2, Nhlrc3, Ninj1, Nit2, Nkapl, Nlk, Nmnat1, Nmrk1, Nmt1, Nmt2, Nnt, Noazfp, Arc, Nop10, Nop53, Nop58,
Notch1, Nploc4, Nprl3, Nr0b2, Nr1d1, Nr1d2, Nr1h2, Nr1h3, Nr1h4, Nr1i2, Tec, Sf1, Nrbp1, Nrip1, Nrp1, Nrros, Nrtn, Nsfl1c, Nsmaf, Nsrp1, Nsun5, Nt5c3b, Nudt16, Nudt16l1, Nudt4,
Nudt6, Nufip1, Nup50, Nup98, Nus1, Oaf, Oas1b, Oaz2, Ogfrl1, Oma1, Onecut1, Oplah, Opn3, Id3, Orai1, Orc5, Orm1, Ormdl3, Osbpl8, Osgepl1, Osgin1, Otc, Otud3, Otulin, P2ry1,
P2ry13, Pa2g4, Pabpc1, Pacc1, Paf1, Paip2, Pak2, Pak4, Pank2, Papolg, Paqr3, Parail, Pard3, Parp1, Parp14, Pawr, Pbld1, Pcdh1, Pcf11, Pcgf3, Pck1, Pcmtd2, Pcna, Pcsk5, Pcyt2,
Pdcd2, Pdcd5, Pde3b, Pde7a, Pdgfa, Pdha1, Pdhb, Pdlim7, Pdrg1, Pdss1, Pdzd11, Pear1, Pebp1, Peds1, Peg3, Peli1, Pex11a, Pex14, Pex7, Pfdn2, Pfn1, Pgls, Pgrmc1, Phaf1, Phf12,
Phf14, Phlpp1, Phospho2, Pi4kb, Pias1, Pias4, Pik3ap1, Pik3c2g, Pik3c3, Pik3r4, Pim2, Pisd, Pitpnc1, Pkdcc, Pkp2, Pla2g12b, Plagl2, Plcb3, Plekha3, Plekha5, Plekha6, Plekhf2, Plekhg3, Plekhm2, Plekho2,
Plin5, Plk3, Pllp, Plscr4, Plxna2, Pmepa1, Pmpca, Pnpla3, Poglut1, Polb, Poldip2, Pole4, Polh, Polr1d, Polr1has, Polr2b, Polr2e, Polr2f, Polr2g, Pom121, Pon3, Pop1, Pou2f1, Ppa1, Ppard,
Ppcs, Ppdpf, Ppia, Ppie, Ppif, Ppm1k, Ppm1l, Ppme1, Ppp1cc, Ppp1r12c, Ppp1r13b, Ppp1r14a, Ppp1r35, Ppp1r36dn, Ppp1r37, Ppp1r3c, Ppp2cb, Ppp2r5d, Ppp2r5e, Ppp6c, Ppp6r1, Pptc7, Pqbp1, Prcc, Prdx1,
Prdx3, Prdx6, Prep, Prkab1, Prkaca, Prkag2, Prkar1a, Prkca, Prkcd, Prkcz, Prkra, Prmt2ip, Prmt6, Prob1, Prodh2, Prorp, Pros1, Prox1, Prpf18, Prpf38b, Prpf40a, Prpsap1, Prpsap2, Prr14l, Prrc2a,
Prrc2b, Prxl2a, Prxl2b, Pskh1, Psma7, Psmb1, Psmb4, Psmb5, Psmb9, Psmc5, Psmd12, Psmd4, Psmd6, Psme1, Psmf1, Psmg1, Pspc1, Pstk, Ptgr3, Ptms, Ptpra, Lars1, Pts, Pttg1ip, Pwwp2a,
Pxdc1, Pxmp4, Pxylp1, Pzp2, R3hdm4, Rab11a, Rab11fip1, Rab18, Rab1b, Rab21, Rab26os, Rab3gap2, Rab3ip, Rab43, Rabep1, Rabepk, Rabggtb, Rabl6, Rac1, Rack1, Rad23a, Rad9a, Ranbp6, Rap1b, Rars1,
Rasa2, Rasd1, Rasip1, Rasl11b, Rassf3, Rassf5, Raver1, Rbak, Rbbp5, Rbfa, Rbl2, Rbm17, Rbm22, Rbm26, Rbm4, Rbm48, Rbm5, Rbpms2, Rbsn, Rcc1l, Rdh7, Reps2, Retsat, Rev3l, Rfwd3,
Rfxap, Rgn, Rgs2, Rgs4, Rgs5, Rhob, Rhod, Ric8b, Ring1, Rint1, Ripk2, Ripk4, Rlim, Rnd1, Rnd3, Rnf10, Rnf135, Rnf141, Zfp36, Rnf149, Rnf168, Rnf169, Rnf181, Rnf187, Rnf2, Rnf214,
Rnf216, Rnf217, Rnf31, Rnf34, Rnpc3, Rnu11, Rogdi, Romo1, Rp2, Rpa3, Rpap1, Rpe, Rpl11, Rpl13a, Rpl14, Rpl18a, Rpl22l1, Rpl28, Rpl30, Rpl32, Rpl34, Rpl34-ps1, Rpl35, Rpl36a, Rpl4,
Rpl7a, Rpl7l1, Rplp2, Rpp21, Rpp25l, Rprd1b, Rps10, Rps17, Rps18, Rps19, Rps19bp1, Rps20, Rps25, Rps26, Rps27l, Rps27rt, Rps28, Rps6ka5, Rps9, Rpsa, Rrp36, Rsl1d1, Rsu1, Rtp3, Rubcn,
Rufy1, Rxylt1, S100a11, S1pr5, Saa4, Sacm1l, Safb, Samtor, Sanbr, Sap18, Sap18b, Sash1, Sds, Sbds, Sbf2, Sbk1, Sbno2, Scaf4, Scarb2, Scfd1, Scyl2, Sdc1, Sdc4, Sdf2l1, Sdha, Sdhaf1,
Sdhc, Sebox, Sec11a, Sec13, Sec14l2, Sec16a, Sec22b, Sec61a2, Secisbp2, Selenbp1, Selenoh, Selenoo, Sema4g, Sema6a, Sephs2, Septin11, Serpina10, Serpina4-ps1, Serpina6, Serpine1, Serpine2, Serpinf2, Sertad1, Sertad2, Sertad3,
Sesn2, Setd1b, Setd2, Sf3b1, Sgce, Sgsh, Sgta, Sh2b3, Sh3bgrl2, Sh3bp5, Shisa5, Shmt2, Shpk, Sidt2, Sik1, Sike1, Simc1, Sin3b, Sirt1, Sirt7, Skic2, Slbp, Slc12a2, Slc15a4, Slc16a1,
Slc16a10, Slc17a5, Rfc1, Slc1a4, Slc1a5, Slc22a23, Slc23a2, Slc25a17, Slc25a3, Slc25a4, Slc25a42, Slc25a44, Slc25a47, Slc25a5, Slc27a4, Slc27a5, Slc29a3, Slc2a8, Slc30a1, Slc33a2, Slc35a1, Slc35a5, Slc35d2, Slc35e3, Slc38a2,
Slc39a14, Slc43a3, Slc46a3, Slc49a3, Slc5a3, Slc6a13, Slc71a2, Slc7a5, Slc7a6os, Slc9a1, Slco1b2, Slfn5, Smad3, Smad4, Smad7, Smap2, Smarcd2, Smg7, Smg8, Smim13, Smim14, Smim15, Smim8, Smoc1, Smpd2,
Snai1, Snai2, Snapc5, Snapin, Sned1, Snhg1, Snhg12, Snhg17, Snhg5, Snhg6, Snhg7, Snhg8, Snord104, Snrnp200, Snrnp48, Snrnp70, Sntb2, Sntg2, Snx15, Snx18, Snx2, Snx4, Snx6, Snx9, Socs1,
Sod1, Xdh, Sord, Sos1, Sox18, Sox4, Sox7, Sp100, Spata2, Spata2l, Spcs2, Specc1, Spin4, Spns2, Spr, Spred2, Sprtn, Spryd4, Spsb1, Sptlc1, Sptlc2, Spty2d1, Sqle, Sqstm1, Srbd1, Srebf2,
Srf, Srfbp1, Srgn, Srpk1, Srsf2, Srsf7, Ssr2, Ssr3, St13, St7l, Stag1, Stam2, Stap2, Stard4, Stard5, Stard7, Stat2, Steap4, Stk24, Stk4, Stn1, Stoml2, Strn3, Stt3b, Stx2,
STXBP3A, Sub1, Sucla2, Sugp2, Sult1a1, Sumf2, Sumo2, Sun2, Supt16, Supt5, Supt6, Surf2, Surf6, Suz12, Syf2, Synrg, Taf15, Taf2, Taf3, Taf4b, Taf5, Taf6, Taf8, Taok1, Tapt1,
Tarbp1, Tars1, Tbca, Tbl2, Tbx20, Tc2n, Tcf12, Tcf21, Tcf25, Tcf7l2, Tcim, Tcp1, Tcp11l2, Tdo2, Tent5c, Tepsin, Terc, Terf2, Tex2, Tex30, Tfam, Tfb1m, Tfcp2l1, Tgfbr1, Tgfbr2,
Tgfbrap1, Tgoln2, Them7, Thnsl2, Thoc5, Thrsp, Thumpd1, Timd2, Timm17a, Timm23, Timm9, Tiparp, Tipin, Tjp1, Tk1, Tk2, Tlcd1, Tm2d1, Tmbim4, Tmed4, Tmem116, Tmem120a, Tmem127, Tmem128, Tmem129,
Tmem161a, Tmem164, Tmem177, Tmem179b, Tmem18, Tmem203, Tmem209, Tmem37, Tmem41b, Tmem50a, Tmem64, Tmem86a, Tmie, Tmod3, Tmt1a, Tmt1b, Tnf, Tnfaip6, Tnfrsf12a, Tnfrsf1b, Tnks2, Tob1, Tollip, Tom1l1, Tomm34,
Top2b, Tor1b, Tpcn1, Tpd52l2, Tpm1, Tra2b, Tradd, Tram1, Trap1, Trappc2b, Trappc6b, Trib1, Trim47, Trim56, Tsc22d4, Tspan14, Tspan15, Tspan31, Tspan33, Tsr1, Ttc1, Ttc14, Ttc19, Ttc36, Ttc39b,
Ttc4, Tuba1a, Tuba1b, Tuba4a, Tubb2a, Tubb6, Tubg1, Tufm, Tusc2, Tvp23b, Twf1, Txndc12, Txnip, Uap1l1, Uba2, Ubac2, Ubap2l, Ubb, Ube2a, Ube2d3, Ube2g1, Ube2h, Ube2i, Ube2n, Ube2s,
Ube2v2, Ube2z, Ube3c, Uba52, Ubn2, Ubqln1, Ubqln2, Ubr2, Ubr3, Ubxn2a, Ubxn4, Uck2, Ugt1a9, Ugt2b1, Ugt2b34, Ugt2b5, Ulk2, Ulk3, Unc45a, Unc5b, Upb1, Upf3b, Uqcr10, Uqcrb, Urgcp,
Uri1, Uroc1, Urod, Usp10, Usp15, Usp27x, Usp40, Usp53, Utp15, Utp20, Utp6, Uty, Uxt, Vamp1, Vamp2, Vcl, Vcpip1, Vdac2, Vegfa, Vim, Vmp1, Vps13a, Vps25, Vps36, Vps37c,
Vps53, Vti1a, Wac, Wasf2, Washc1, Wbp2, Wdfy3, Wdr26, Wdr44, Wdr48, Wdr74, Wfdc21, Wipi1, Wsb1, Xab2, Xpa, Xrn1, Yap1, Yme1l1, Ypel3, Ypel5, Zbed5-ps, Zbtb33, Zbtb42, Zbtb43,
Zbtb45, Zbtb46, Zbtb49, Zc3h10, Zc3h11a, Zc3h13, Zc3h15, Zc3h4, Zc3hc1, Zcchc17, Zcchc9, Zcrb1, Zdhhc17, Zdhhc20, Zdhhc6, Zfand1, Zfand4, Zfand5, Zfc3h1, Zfp108, Zfp128, Zfp146, Zfp182, Zfp2, Zfp235,
Zfp251, Zfp263, Zfp266, Zfp292, Zfp322a, Zfp324, Zfp326, Zfp36l2, Zfp397, Zfp422, Zfp472, Zfp526, Zfp60, Zfp652os, Zfp655, Zfp691, Zfp707, Zfp746, Zfp747, Zfp747l1, Zfp750, Zfp770, Zfp830, Zfp839, Zfp871,
Zfp939, Zfp945, Zfp964, Zfp994, Zfr, Zfyve1, Zfyve16, Zfyve26, Zhx3, Zmat1, Zmat2, Znhit2, Znrf3, Zranb2, Zscan26, Zswim6, Zup1, Zyg11b
